RNA cap trimethylguanosine synthase activity
Candida parapsilosis CDC317, Gene Ontology annotations

Catalysis of two successive methyl transfer reactions from AdoMet to the N-2 atom of guanosine, thereby converting 7-methylguanosine in an RNA cap to 2,2,7 trimethylguanosine.

Identifier: GO:0071164
Synonyms: cap hypermethylase activity; RNA trimethylguanosine synthase activity
Parent terms: is a RNA methyltransferase activity; is a S-adenosylmethionine-dependent methyltransferase activity
Aspect: molecular function
Evidence codes: IEA electronic annotation

Genes annotated directly (1):
- CPAR2_105030 (RNA methyltransferase): enables, IEA
